# Hrd1p ubiquitin ligase complex

Organism: Rattus norvegicus
Source: Gene Ontology annotations
Aspect: cellular component
Evidence codes: IEA electronic annotation; ISO sequence orthology

A multiprotein complex that recognizes and ubiquitinates proteins with misfolded luminal and membrane domains during ER-associated protein degradation (ERAD). In S. cerevisiae, this complex contains the ubiquitin ligase Hrd1p. In mammals, this complex contains the ubiquitin ligase HRD1 (Synoviolin) or AMFR (gp78).

Genes annotated directly (2):
- Erlec1 (endoplasmic reticulum lectin 1): part of, ISO
- Sel1l (SEL1L adaptor subunit of SYVN1 ubiquitin ligase): part of, ISO

Genes annotated directly: part of, IEA; ISO (5):
Fam8a1, Os9, Ube2j1, Herpud1, Syvn1

Identifier: GO:0000836
Parent terms: is a ER ubiquitin ligase complex
Child terms with annotated genes: Hrd1p ubiquitin ligase ERAD-L complex (2)
